Set: TG(20:1(11Z)/20:3(5Z,8Z,11Z)/22:4(7Z,10Z,13Z,16Z))
Species: Homo sapiens
Database: Harmonizome dataset HMDB Metabolites of Enzymes
Link: http://www.hmdb.ca/metabolites/HMDB50538
Set type: metabolite
Association: protein-metabolite associations by manual literature curation
Measurement: association by literature curation

Genes (34):
P4HB, MOGAT3, APOE, PNLIP, PLB1, APOA5, CETP, CEL, MTTP, APOA4, LIPE, DGAT1, APOC3, PNLIPRP2, CES1, MOGAT1, CPT1A, PNPLA4, LPL, PNPLA3, MOGAT2, APOA1, CPT2, CPT1B, PNLIPRP1,
LIPA, APOB, DGAT2, LIPC, MGLL, LIPF, SLC27A1, LIPG, CD36
